GO term: L-methionine biosynthetic process
Species: Candidozyma auris
Database: Gene Ontology annotations
Description: The chemical reactions and pathways resulting in the formation of L-methionine, the L-enantiomer of (2S)-2-amino-4-(methylsulfanyl)butanoic acid.
Identifier: GO:0071265
Synonyms: L-methionine anabolism; L-methionine biosynthesis; L-methionine formation; L-methionine synthesis
Parent terms: is a sulfur amino acid biosynthetic process; is a L-methionine metabolic process; is a aspartate family amino acid biosynthetic process
Child terms with annotated genes: 'de novo' L-methionine biosynthetic process (4)
Aspect: biological process
Evidence codes: IEA electronic annotation

Genes annotated directly (2):
- B9J08_000820: acts upstream of or within, IEA
- B9J08_003742: acts upstream of or within, IEA

Further genes annotated to more specific terms (4):
MET6, B9J08_001645, CJI97_001665, B9J08_002708
